# Addison's disease

Organism: Homo sapiens
Source: Enrichr library Rare Diseases AutoRIF ARCHS4 Predictions
Set type: genes associated with a disease
Resource: https://amp.pharm.mssm.edu/geneshot/

Genes (200):
ACAA1, ACSL1, ADCY7, AKNA, ANXA11, AP5B1, APBB1IP, APOBR, APOL3, APOL6, ARAP1, ARHGAP27, ARHGAP30, ARHGAP4, ARHGAP45, ARHGEF1, ARRB2, BCL3, BTN3A1, BTN3A3, C4B, CCDC69, CCDC88B, CCR1, CCR5,
CD4, CD53, CORO1A, CSK, CTDSP1, CTSH, CTSS, CTSZ, CYTH1, CYTH4, DENND1C, DHX58, DNM2, DOCK2, DOCK8, DTX3L, EFHD2, EHBP1L1, EHD1, ELF4, EML3, EPSTI1, ERAP1, FBRS, FCGRT,
FMNL1, FURIN, GAK, GBP2, GBP4, GLYCTK, GMIP, GPSM3, GRK2, GRN, GSTK1, H6PD, HCK, HCLS1, HELZ2, HLA-A, HLA-B, HLA-DMB, HLA-DPB1, HLA-DRB1, HLA-E, IL10RA, IL4R, IL6R, IRF1,
IRF5, IRF9, ISG20, ITGAX, KCNQ1, KHNYN, KIAA0040, KLF13, LAP3, LAPTM5, LCP1, LCP2, LGALS9, LILRB1, LILRB2, LILRB3, LILRB4, LITAF, LRCH4, LSP1, LYN, MAN2B1, MAP3K5, MAPKAPK2, MGAT1,
MLLT6, MPEG1, MVP, MX2, MYD88, MYO1G, MYO9B, NADK, NCF1, NCF2, NCKAP1L, NFKB1, NFKB2, NINJ1, NLRC5, NOD2, NR1H4, NR1I2, NUCB1, OAS1, OAS2, OGFR, OSCAR, PARP10, PARP12,
PARP14, PIK3AP1, PIK3R5, PILRA, PIM3, PLCB2, PLEKHO2, PPM1M, PRKCD, PSD4, PTK2B, PTPN6, RAPGEF1, RASAL3, RASSF5, RELB, RHOG, RIN3, RNF19B, RNF213, RPS6KA1, RXRA, SAMHD1, SBNO2, SECTM1,
SELENOP, SH3BP1, SHFL, SIGLEC1, SLC15A3, SLC43A2, SLC46A3, SLC7A7, SLC8B1, SMAP2, SPI1, SQOR, STAT5A, STAT6, STK40, STX11, STXBP2, SULT2A1, SUN2, SUSD6, TAP1, TBC1D2B, TCIRG1, TEP1, TFEB,
THEMIS2, TICAM1, TLR2, TLR8, TMBIM1, TMC6, TMEM127, TNFAIP2, TNFRSF14, TNFRSF1B, TNFSF10, TNIP1, TOM1, TRAF1, TRIM22, TRIM25, TYK2, TYMP, UNC93B1, VASP, WAS, WDR81, WIPF1, ZC3H12A, ZNFX1
